Phenotype: axon length reduced
Species: Caenorhabditis elegans
Database: WormBase phenotype annotations
Description: The length of one or more axons is reduced compared to the length of the corresponding axon(s) in control animals.
Identifier: WBPhenotype:0002519
Synonyms: short axon
Parent terms: is a axon length abnormal

Genes whose perturbation gives this phenotype (2):
- eat-3 (Dynamin-like GTPase OPA1, mitochondrial): (allele) WBPaper00056369
- fzo-1 (Transmembrane GTPase fzo-1): (allele) WBPaper00056369
